# SW156

Organism: Homo sapiens
Source: Harmonizome dataset COSMIC Cell Line Gene Mutation Profiles
Set type: cell line
Association: gene-cell line associations by mutation of gene in cell line
Measurement: gene mutation by data aggregation

disease: hypernephroma (Cell Line Ontology, CLO_0009189)

Genes (583):
AAAS, ABCA7, ABCB11, ABCC9, ABCF3, ABCG1, ACACB, ACAD8, ACAP1, ACAP3, ACHE, ACSL6, ADAM20, ADAM21, ADAM29, ADAMTS15, ADAMTS3, ADAMTSL4, ADARB1, ADCY1, ADGRA3, ADGRB2, ADGRF5, ADGRG7, ADGRL4,
ADGRV1, AFF3, AGPS, AGXT2, AKAP13, ALDH18A1, ALDH1A2, ALDH1L2, ALK, ALOX12B, ALPK2, ALS2, AMPH, ANAPC5, ANKRD18A, ANKRD28, ANKRD44, ANKS1B, ANO3, AOC3, APOA4, APOB, ARHGAP18, ARHGAP32, ARHGAP5,
ARSH, ART4, ASCC3, ASPM, ASPSCR1, ATG9A, ATXN1, ATXN3, BBS12, BCKDK, BCL6B, BCORL1, BIRC6, C7, CA12, CAB39, CACNA2D1, CALM1, CAND2, CAPN12, CAPRIN2, CAPS2, CAPZA2, CBL, CBLB,
CC2D2A, CCDC144CP, CCDC150, CCDC57, CCR3, CD163, CD300E, CD33, CDC25B, CDH6, CDH8, CDHR2, CDNF, CFTR, CHD1L, CHIC2, CHRDL2, CHRNA1, CHRNA2, CIB3, CIB4, CIMIP2A, CIP2A, CISD2, CLDN8,
CLEC16A, CLSTN2, CLVS1, CMYA5, CNIH2, CNTRL, COG1, COL12A1, COL13A1, COL4A3, COL9A3, COLEC11, COPA, COPS3, COQ8B, CPEB4, CPT1A, CREBZF, CRNKL1, CRNN, CRYL1, CRYM, CSDE1, CSF3, CSMD2,
CSMD3, CSRNP1, CST8, CTSC, CUBN, CXCR3, CYP11B2, CYP27C1, CYP2A7, CYP2F1, CYP7A1, CYRIB, DACH2, DCLK2, DCTN5, DCTN6, DENND2C, DGKD, DHX40, DHX8, DKK1, DNAAF1, DNAH2, DNAH5, DNAJB9,
DNAJC9, DNMT3B, DOCK3, DOCK5, DOK6, DPF2, DRC7, DRC9, DTWD1, DUOX1, EBF1, EFCAB10, EFCAB14, EGF, EIF2AK1, EIF3G, EMILIN1, EML6, ENC1, EP400, EPG5, EPHA8, EPHB2, EPHB3, ERBB3,
ESRP1, EXOC3, EXOSC10, EXTL3, EYA3, EYS, EZH1, FAM124B, FAM186A, FANCI, FARSB, FBXL12, FCAR, FEV, FIGNL1, FKBP15, FKBP9, FOXK2, FREM2, FUT2, GABRB3, GALNS, GALNT6, GALR3, GARIN1B,
GATA5, GDPD2, GEM, GJC3, GLRA2, GP5, GPAT3, GPR39, GRIK3, GRM5, HCFC2, HEATR4, HECW1, HIC2, HK1, HLTF, HNRNPH2, HORMAD2, HRNR, HSH2D, HTATIP2, HYDIN, IARS1, IFI35, IFT140,
IGSF1, IGSF9B, IKBIP, IL12RB1, IL15, IL18R1, IL1RAPL2, IL36B, IL6R, ILDR2, INS-IGF2, INSC, INSRR, INTS7, INTS8, IQCJ, IQCJ-SCHIP1, ISY1, ITGA11, ITGA7, ITGAE, ITGAX, ITPKC, JAK3, JUP,
KCNK9, KCNU1, KDM5B, KDM5C, KIF13A, KIF21B, KIFC2, KLHL17, KLHL6, KMO, KMT2A, KNTC1, KRT23, KRT73, KRTAP4-7, KRTAP4-9, LIG3, LPCAT2, LRBA, LRP1, LRRC56, LRRTM1, LSM4, LZTR1, MANSC1,
MAP2, MAP3K20, MAPK8, MAPK8IP2, MASTL, MCM8, MCOLN1, MED1, MEGF11, MEI1, MEST, MFSD12, MFSD6, MGA, MIA3, MIGA2, MITD1, MLH1, MME, MMP17, MPPED1, MRPL15, MRPS21, MTCL2, MTHFD2L,
MTRF1, MUC16, MUC17, MUC19, MUC4, MUC6, MYH15, MYH9, MYO15A, MYO5B, MYOF, MYORG, NAAA, NACA, NAPRT, NAXE, NBR1, NCAM2, NCKAP5, NDUFA12, NEB, NEUROD6, NFATC3, NFE2L2, NFE2L3,
NFIC, NFKBIZ, NIBAN2, NKD1, NLRP2, NLRP8, NLRP9, NOL4, NOS2, NOS3, NOX1, NPC1L1, NPR2, NSD1, NUDT17, NUP62, NUP85, NWD2, NXPH1, NXPH4, NYAP2, OBSCN, OC90, OR10J1, OR4A15,
OR5P2, P2RY14, PAK2, PARD3B, PARP12, PCBP3, PCNT, PCSK7, PCYT2, PDGFD, PDGFRA, PDIA3, PEG3, PFN3, PHACTR4, PIAS2, PKHD1, PKP1, PLA1A, PLCL2, PLD5, PLEKHH2, PLEKHM2, PLEKHM3, PMS1,
POLG, POM121, POM121L2, PON3, POTED, PPFIA1, PPIP5K2, PPP1R14D, PRDM13, PRR14L, PRRC2C, PSME3IP1, PTBP2, PTCHD1, PTEN, PTPN7, PTPRD, PTPRK, PTPRN2, PTPRS, PUS1, PXDN, PYGL, RAB8B, RAD51AP2,
RANBP2, RAP1GDS1, RAPGEF4, RBAK, RBBP6, RBSN, RFPL4B, RFX2, RGL2, RGMA, RGS18, RGS9, RIMS1, RIPOR3, RIPPLY1, RNF213, ROCK2, RPS6KC1, RPUSD2, RSPH10B, RYR2, RYR3, SAMD7, SCN2A, SCN4A,
SCRIB, SDK1, SEC14L4, SEC24B, SERPINB12, SERTAD1, SESTD1, SFPQ, SFT2D1, SGO1, SIPA1, SLC12A1, SLC12A3, SLC17A3, SLC17A7, SLC22A6, SLC24A4, SLC26A6, SLC34A1, SLC35A5, SLC39A5, SLC46A3, SLC4A8, SLC5A9, SLC67A1,
SLC9A7, SMC3, SMO, SMPD4, SNTB1, SPAG17, SPATA20, SPDYE4, SPEF2, SPHKAP, SPICE1, SPNS1, SPTB, ST6GAL1, ST6GALNAC6, ST7, STAT5A, STK31, STK32B, STK36, SUZ12, SYNE1, SYNM, SYTL2, TACR3,
TAF1L, TAOK3, TAPT1, TBC1D26, TBL1XR1, TCN1, TEKT1, TEKT5, TELO2, THADA, THAP2, THAP4, THRAP3, THSD7A, TIPE1, TLK1, TMEM126B, TMEM135, TMEM176B, TMEM89, TMOD2, TMPRSS15, TMUB2, TNFRSF13B, TNFRSF19,
TNFRSF6B, TOP2B, TP73, TPD52, TPRN, TRAF5, TRIM40, TRIM5, TRIM71, TRMT1L, TRPM5, TSPAN8, TSR1, TTC21A, TTC28, TTC3, TTC7A, TTN, TTPAL, UBASH3A, UBE2O, UBE2Z, UBOX5, UBP1, UEVLD,
UGP2, USP26, USP29, UTP6, VEZT, VHL, VIPAS39, VKORC1, VPS8, WAC, WARS2, WDHD1, WDR74, WDR87, WDR97, WFS1, WNK3, WNT5B, XIRP2, XRCC1, YARS1, YBX3, ZC3HC1, ZCCHC14, ZFAND4,
ZFHX2, ZFHX3, ZFPM2, ZFTRAF1, ZFYVE28, ZIM2, ZMYM1, ZNF142, ZNF280D, ZNF282, ZNF302, ZNF317, ZNF449, ZNF460, ZNF462, ZNF518A, ZNF521, ZNF559, ZNF592, ZNF597, ZNF622, ZNF681, ZNF7, ZNF701, ZNF710,
ZNF765, ZNF804A, ZNF831, ZNF99, ZNHIT2, ZP4, ZSCAN22, ZWILCH
